Lycalopex culpaeus: curated Gene Ontology annotations
Source: UniProt-GOA
Evidence codes: ISS sequence or structural similarity

mitochondrial inner membrane (cellular component, GO:0005743)
- MT-CO2 (Cytochrome c oxidase subunit 2): located in, ISS

respiratory chain complex IV (cellular component, GO:0045277)
- MT-CO2: part of, ISS

cytochrome-c oxidase activity (molecular function, GO:0004129)
- MT-CO2: enables, ISS; contributes to, ISS
